hsa-let-7g-5p
Homo sapiens, ENCORI (starBase), predicted sites supported by Argonaute CLIP-seq

Targets (1800):
A1CF, AAGAB, AAK1, AASDHPPT, ABCA2, ABCC10, ABCC2, ABCC5, ABHD14B, ABHD17C, ABHD18, ABHD2, ABL2, ABRAXAS2, ABT1, AC004080.3, AC004687.2, AC004805.1, AC012184.2, AC012213.5, AC013489.1, AC018523.2, AC022400.5, AC048338.1, AC048338.2,
AC068547.1, AC068580.4, AC068946.2, AC069544.1, AC104581.2, AC106886.5, AC113554.1, AC132217.2, AC244197.3, ACAD9, ACAP3, ACE, ACER2, ACER3, ACP1, ACP3, ACTA1, ACTB, ACVR1B, ACVR1C, ACVR2A, ACVR2B, ADA, ADAM11, ADAM15,
ADAMTS1, ADAMTS19, ADAMTS4, ADAMTS5, ADARB1, ADCY9, ADD2, ADGRG1, ADGRL4, ADIPOR2, ADM, ADM2, ADRB1, ADRB2, ADRB3, AEN, AFDN, AFF4, AGL, AGO1, AGO3, AGO4, AHCTF1, AHCYL2, AIDA,
AIFM1, AIMP1, AKNA, AKT2, AL031708.1, AL121758.1, AL136295.4, AL160269.1, AL592490.1, ALDH1L2, ALDOC, AMD1, AMMECR1L, AMOT, ANGPTL2, ANKFY1, ANKRA2, ANKRD13C, ANKRD46, ANKRD49, ANKRD52, ANKS1A, ANO6, ANO7, ANP32E,
AP1S1, AP3M1, AP3S2, APBB3, APC2, APH1A, API5, APPBP2, ARCN1, AREL1, ARFGEF2, ARHGAP12, ARHGAP18, ARHGAP19, ARHGAP20, ARHGAP28, ARHGAP8, ARHGEF12, ARHGEF39, ARHGEF7, ARID1B, ARID3A, ARID3B, ARIH1, ARK2C,
ARL1, ARL4D, ARL5A, ARL5B, ARPIN-AP3S2, ARPP19, ARPP21, ARRB2, ARRDC4, ASAP1, ASAP2, ASCC3, ASH1L, ASIC1, ASPNAT, ATF3, ATF7IP, ATG10, ATG9A, ATL2, ATOSA, ATOSB, ATP13A3, ATP2A2, ATP2B1,
ATP2B3, ATP2B4, ATP5MC2, ATP5MJ, ATP6V1B2, ATP6V1C1, ATP6V1D, ATP6V1F, ATP6V1G1, ATP7B, ATP8A2, ATPAF1, ATXN1L, ATXN7, ATXN7L3, ATXN7L3B, AURKA, AURKB, AXIN2, B3GNT5, B4GAT1, BACE2, BACH1, BBX, BCAM,
BCAP29, BCCIP, BCL2L2, BCL9, BCL9L, BEGAIN, BEND4, BIN3, BIRC3, BLOC1S1, BLOC1S4, BLOC1S6, BMP5, BMPR1A, BMPR2, BPNT2, BRAF, BRCA2, BRCC3, BRD3, BRD4, BRF2, BRMS1L, BRWD1, BRWD3,
BSDC1, BTBD3, BTF3L4, BTG2, BTN2A1, BUD23, BZW1, BZW2, C11orf86, C18orf21, C19orf12, C19orf47, C19orf53, C1orf159, C1orf21, C2orf68, C3, C3orf38, C3orf52, C6orf120, C6orf141, C8orf58, CACFD1, CACNA2D1, CADM2,
CALCOCO2, CALD1, CALM1, CALU, CAMKV, CANT1, CAP2, CAPN15, CAPRIN2, CARM1, CARNMT1, CASP3, CBARP, CBFB, CBL, CBR4, CBX2, CBX5, CCDC71L, CCL22, CCL7, CCNB2, CCND1, CCND2, CCNE2,
CCNF, CCNJ, CCNJL, CCNY, CCNYL1, CCR7, CCSAP, CCSER1, CCT2, CD164, CD200R1, CD276, CD44, CD46, CD59, CD74, CD80, CDC23, CDC25A, CDC25B, CDC34, CDC42EP3, CDC42SE1, CDC50A, CDC6,
CDCA7L, CDCA8, CDH1, CDIN1, CDK16, CDK6, CDK8, CDKN1A, CDV3, CEBPD, CECR2, CELF1, CEMIP2, CENPK, CEP120, CEP290, CEP55, CEP57, CEP85L, CERCAM, CERS2, CFL2, CGN, CHAC2, CHD3,
CHD4, CHD7, CHD9, CHIC1, CHM, CHRAC1, CHRND, CHST3, CHTOP, CHUK, CHURC1, CIAO1, CISH, CLASP1, CLCN5, CLCN6, CLCN7, CLDN1, CLDN12, CLIC4, CLINT1, CLOCK, CLP1, CLPX, CLUH,
CMAS, CMTM6, CNIH1, CNOT11, CNOT2, CNOT4, CNOT6, CNTNAP1, CNTRL, COG5, COIL, COL15A1, COL1A1, COL1A2, COL24A1, COL3A1, COL4A1, COL4A2, COL4A5, COL4A6, COL5A2, COL6A3, COLGALT1, COPB1, COQ7,
COX10, CPA4, CPEB2, CPEB3, CPEB4, CPNE3, CPOX, CPSF1, CRAMP1, CREB3L2, CREBRF, CREM, CRIM1, CRK, CRTAP, CRTC3, CRY2, CS, CSNK1E, CSNK1G1, CSNK2A1, CSRNP3, CTDSPL2, CTNND2, CTNS,
CTPS1, CTPS2, CTSA, CTSB, CTSL, CUX1, CXCL8, CYP2R1, CYP2U1, CYTH3, DAB1, DAPK1, DAPP1, DARS2, DAZAP2, DCAF15, DCBLD2, DCPH1, DCUN1D2, DDHD1, DDI2, DDN, DDOST, DDX19A, DDX19B,
DDX3X, DEF8, DENND11, DENND5B, DET1, DHTKD1, DIABLO, DIAPH2, DICER1, DIMT1, DIP2A, DKK3, DLC1, DLST, DMD, DMTF1, DNAAF9, DNAJA2, DNAJB1, DNAJB11, DNAJB14, DNAJB9, DNAJC1, DNMBP, DNMT3A,
DNTTIP2, DOCK1, DOCK10, DOCK4, DOCK5, DOK3, DORIP1, DOT1L, DPAGT1, DPH1, DPH3, DPY19L4, DRAM1, DSEL, DST, DTX2, DUS4L-BCAP29, DUSP1, DUSP16, DUSP2, DUSP3, DUSP4, DUSP6, DUSP7, DUSP9,
DYRK1A, DYRK2, DZIP1, E2F2, E2F5, E2F6, E2F7, ECHDC1, EDA, EDEM3, EDN1, EEA1, EEF2K, EFCAB14, EFHD2, EFNB3, EGLN2, EGLN3, EHBP1, EHF, EIF1AD, EIF1AX, EIF2S3, EIF3J, EIF4EBP1,
EIF4EBP2, EIF4G2, EIF5B, ELAVL3, ELF4, ELK4, ELOVL4, EMB, ENDOD1, ENSA, ENTPD7, ENTREP3, EOGT, EPHA4, EPN2, ERC1, ERCC6, ERGIC1, ERGIC2, ERH, ERO1A, ERP29, ERRFI1, ESPL1, ESRP2,
ETNK1, ETV3, EXOC5, EYA3, F11R, FADS2, FADS3, FAM135A, FAM217B, FAM219A, FAM219B, FAM222B, FAM234B, FAM3C, FAM43A, FARP1, FAS, FASTK, FBXL12, FBXL16, FBXO22, FBXO32, FBXO45, FBXW2, FEN1,
FERRY3, FGD6, FGF5, FGFR1, FGR, FHIP2A, FIGN, FIGNL2, FKBP10, FKBP3, FKTN, FLNA, FLRT2, FNDC3A, FNDC3B, FNIP1, FNIP2, FNTB, FOS, FOXN3, FOXP1, FOXP2, FOXRED1, FRAT2, FRS2,
FSAF1, FUS, FUT8, FUT9, FXYD5, FZD3, FZD4, G3BP1, GALC, GALNT1, GALNT10, GALNT2, GALNT7, GAN, GANAB, GAS7, GATM, GBP1, GDA, GDAP1, GDAP2, GDF6, GEMIN7, GFOD1, GFPT1,
GGA2, GGA3, GHR, GIPC1, GIT2, GJC1, GLB1, GLO1, GLS, GLUL, GLYR1, GMNN, GMPPA, GNB4, GNG5, GNPTAB, GOLGA4, GOLGA5, GOLGA7, GOLGA8A, GOLT1B, GOPC, GPAT3, GPAT4, GPATCH8,
GPN1, GPR107, GPR137, GPR137B, GPR157, GPR63, GPX7, GPX8, GRAMD1B, GRB10, GREB1L, GRHL2, GRIN3A, GRK3, GRPEL2, GSE1, GTPBP2, GXYLT1, GYG2, GYS1, H2AC15, H2AZ2, H6PD, HABP4, HAND1,
HAND2, HAS2, HCFC2, HDLBP, HEATR3, HECTD4, HEG1, HELLS, HELZ, HIC1, HIC2, HIF1AN, HIP1, HIPK2, HMGA1, HMGA2, HMGCR, HMGCS1, HMGXB4, HMMR, HNRNPC, HNRNPF, HOMER1, HOMER2, HOMEZ,
HOOK1, HOXA1, HOXA10, HOXA9, HOXB13, HOXB4, HOXB7, HOXC10, HOXC11, HOXD1, HS2ST1, HSPB7, HTD2, HUWE1, HYCC1, HYOU1, ICMT, IDH2, IDS, IFI44L, IFITM10, IFNLR1, IFT54, IFT80, IGDCC3,
IGDCC4, IGF1R, IGF2, IGF2BP1, IGF2BP2, IGF2BP3, IGSF3, IKZF2, IL6R, ILRUN, IMPACT, IMPDH1, INO80, INO80B-WBP1, INO80D, INPP5A, INPP5B, INSR, INTS2, INTS6L, IP6K2, IPO4, IPO9, IQANK1, IQCB1,
IQCJ-SCHIP1, IQGAP3, IRAK2, IRF4, IRGQ, IRS2, ISCA2, ISL1, ISLR, ITGA1, ITGA2, ITGAV, ITGB3, ITGB8, ITPRID2, JAM3, JCAD, JOSD1, JUNB, KAT6A, KATNAL1, KBTBD6, KCMF1, KCNC1, KCNC4,
KCNJ11, KCNK6, KCTD10, KCTD15, KCTD19, KCTD2, KCTD21, KDM3A, KDM5B, KGD4, KHNYN, KIAA0319L, KIAA0930, KIF21B, KIF2A, KIF3C, KIFBP, KIFC2, KLF9, KLHDC3, KLHL15, KLHL24, KLHL36, KLHL9, KLK6,
KMT2D, KPNA1, KPNA4, KPNA5, KRAS, KREMEN1, L2HGDH, LAMA1, LAMC1, LAMP2, LARP1, LARP4, LARP4B, LASP1, LATS2, LBH, LBR, LCOR, LDB3, LDLR, LEPROT, LEPROTL1, LETM1, LGR4, LHFPL2,
LIFR, LIMD1, LIMD2, LIMK2, LIN28B, LINGO1, LIPH, LIPT2, LMBR1L, LMNB1, LNPK, LNX1, LONRF2, LOXL3, LPGAT1, LRFN4, LRIG2, LRIG3, LRRC1, LRRC10, LRRC17, LRRC20, LRRC23, LRRC3, LRRC41,
LRRC59, LRRC8B, LRRFIP1, LSM11, LSM6, LTAP1, LTBP2, LTN1, LYN, LYPD3, LYVE1, MACF1, MACIR, MAD2L1, MAML3, MAN2A1, MAN2A2, MANEAL, MAP1B, MAP3K1, MAP3K21, MAP3K3, MAP3K4, MAP4K3, MAP4K4,
MAPK1, MAPK11, MAPK6, MAPK8IP1, MAPRE1, MARCHF7, MARCKS, MARCKSL1, MARK3, MARS1, MARS2, MATCAP1, MATR3, MBD2, MBD6, MBOAT2, MBTPS2, MCCC2, MCFD2, MDFI, MDM4, MEAK7, MED1, MED10, MED13L,
MED24, MED28, MED6, MED8, MEF2D, MEIS2, MEST, METTL16, METTL9, MEX3A, MEX3D, MFAP3L, MFSD12, MFSD8, MGA, MGAT4A, MGAT4C, MGLL, MGME1, MIB1, MIDEAS, MIDN, MIEF1, MIER1, MIER2,
MIER3, MINK1, MIOS, MISP3, MKLN1, MLEC, MLLT10, MLLT11, MLYCD, MMACHC, MMD, MMGT1, MMP1, MMP16, MMS22L, MNT, MOAP1, MOB4, MOCS3, MOGS, MON2, MOSMO, MPDZ, MPPED1, MPST,
MRPS25, MRPS34, MRPS6, MRTFB, MSANTD4, MSH6, MSI2, MSN, MTAP, MTCH1, MTDH, MTF2, MTFR1, MTHFD2, MTMR14, MTMR2, MTMR4, MTTP, MTUS1, MTX3, MXD1, MYCBP2, MYCL, MYCN, MYH10,
MYO19, MYOF, MYORG, MZT2B, NAA15, NAA20, NAA30, NAA40, NAB1, NAP1L1, NAPEPLD, NAT14, NCAM2, NCLN, NCOA3, NCOA4, NCOR1, NCSTN, NDFIP2, NDST2, NECTIN2, NECTIN3, NEDD4, NEDD4L, NEK4,
NEK7, NEK9, NEMP1, NEO1, NFAT5, NHLRC2, NHLRC3, NID2, NIPA1, NKAPD1, NKIRAS2, NLK, NLN, NME4, NME6, NMNAT2, NOC3L, NOL4L, NOP9, NPEPL1, NPHP3, NPTX1, NQO1, NR1D2, NR4A1,
NR6A1, NRARP, NRAS, NRCAM, NRP2, NRTN, NSD1, NSD3, NT5C3B, NT5DC3, NTN4, NUMBL, NUP155, NUP160, NUP98, NXPH1, OCRL, OGG1, OLR1, ONECUT2, ONECUT3, OPA1, OPA3, OSBP2, OSBPL3,
OSMR, OTUD3, OTUD4, OTULIN, OVCA2, OXA1L, OXCT1, P4HA2, PABPC3, PAFAH2, PAG1, PAK1, PAK6, PALD1, PALLD, PAPPA, PAPSS2, PAQR3, PARD6B, PARD6G, PARM1, PARP14, PARP9, PARS2, PATL1,
PBRM1, PBX1, PBX3, PCBP4, PCDH20, PCGF3, PCNA, PCNP, PCNX1, PCTP, PCYOX1, PCYOX1L, PDCD11, PDCD4, PDCD6IP, PDE12, PDE2A, PDE4B, PDGFB, PDHB, PDIA3, PDLIM4, PDLIM5, PDLIM7, PDP2,
PDPR, PDSS1, PDZD8, PEG10, PEX11B, PFKFB3, PFKFB4, PGAP2, PGAP3, PGAP6, PGM2L1, PGM3, PGRMC1, PGS1, PHACTR2, PHACTR4, PHC3, PHF8, PHLDB2, PHLPP2, PHTF2, PHYHIP, PI4K2B, PIAS4, PIEZO2,
PIGA, PIGN, PIGU, PIGX, PIK3IP1, PITPNM3, PKD1, PKIA, PKN2, PKN3, PLA2G15, PLA2G3, PLAGL2, PLCB2, PLD3, PLEKHA3, PLEKHA8, PLEKHG4, PLEKHG6, PLEKHH1, PLEKHO1, PLPP6, PLSCR3, PLXNA1, PLXNC1,
PLXND1, PM20D2, PMAIP1, PMF1, PMP22, PNKD, PNN, PNP, PNPLA3, POFUT4, POGZ, POLD3, POLE, POLL, POLQ, POLR2D, POLR3A, POLR3D, POM121, POM121C, PORCN, POU2AF1, POU2F1, PPARGC1B, PPAT,
PPIL2, PPIL4, PPP1R15B, PPP1R16B, PPP1R2, PPP2R2A, PPP2R5C, PPP3CA, PPP3R1, PPP4C, PPTC7, PRDM1, PRDM2, PRDX6, PREPL, PREX1, PRKAA2, PRKAB2, PRKAR2A, PRKCE, PRKD3, PRLR, PRMT2IP, PRNP, PRPF38B,
PRPF39, PRR13, PRR22, PRR5-ARHGAP8, PRRC2C, PRRX1, PRSS22, PRTG, PSD3, PSENEN, PSKH1, PSMB2, PSMD11, PSME3, PSME4, PTAR1, PTBP2, PTCH1, PTCHD1, PTCHD4, PTEN, PTGS2, PTPRD, PTPRJ, PTPRU,
PUDP, PURB, PURG, PUS7L, PVR, PXDN, PXMP4, QARS1, QKI, RAB11FIP4, RAB22A, RAB25, RAB39A, RAB3GAP2, RAB3IP, RAB40B, RAB40C, RAB8B, RABEP1, RAC1, RAD9A, RALB, RALGAPB, RALY, RAMAC,
RANBP17, RANBP2, RAP2C, RAPGEF5, RASAL2, RASGRP1, RASL10B, RASSF3, RASSF8, RB1, RB1CC1, RBFOX2, RBM12B, RBM19, RBM38, RBMS1, RBMS2, RBPMS, RBSN, RDH10, RDX, REEP3, REEP4, REL, RELL1,
REPIN1, RETREG3, REV3L, RFC1, RFFL, RFWD3, RFX6, RGMA, RGS16, RHOBTB3, RHPN2, RICTOR, RIF1, RIMOC1, RIOK3, RIPK2, RMI2, RND3, RNF114, RNF122, RNF13, RNF139, RNF170, RNF20, RNF213,
RNF217, RNF38, RNF44, RNF7, RNF8, RNFT1, RNMT, ROCK1, RORC, RPH3A, RPIA, RPL14, RPL22L1, RPL23A, RPL35A, RPP14, RPRD1A, RPS6KA2, RPS6KA3, RPS6KB2, RPUSD2, RPUSD3, RRAGD, RRM2, RRN3,
RRP1B, RSKR, RTCA, RTKN, RTL10, RTTN, RUFY2, RUFY3, RUNX1T1, S100PBP, SACK1G, SAE1, SALL1, SALL4, SAMD12, SAMTOR, SARAF, SARM1, SASS6, SBNO1, SCAMP5, SCD, SCHIP1, SCML1, SCML2,
SCN2B, SCN3B, SCN8A, SCYL3, SDC3, SDE2, SEC11A, SEC14L1, SEC14L5, SEC24C, SECISBP2L, SELENON, SELENOT, SEMA4C, SENP2, SENP5, SEPTIN8, SERINC1, SERPINB9, SESN2, SESN3, SESTD1, SETD7, SETDB1, SETX,
SEZ6L, SFMBT1, SFSWAP, SFT2D3, SFXN2, SH3BGRL2, SH3TC1, SHC1, SHISA5, SIK1, SIMC1, SIRAL2, SIRT5, SIX4, SKIL, SLAMF6, SLC10A7, SLC11A2, SLC12A5, SLC12A9, SLC16A14, SLC16A4, SLC16A9, SLC1A4, SLC20A1,
SLC22A23, SLC25A12, SLC25A24, SLC25A32, SLC25A4, SLC25A40, SLC27A3, SLC2A12, SLC2A3, SLC30A1, SLC30A4, SLC30A6, SLC30A7, SLC31A1, SLC31A2, SLC35A2, SLC35B4, SLC35D2, SLC35D4, SLC35F5, SLC37A3, SLC37A4, SLC38A1, SLC38A9, SLC41A2,
SLC45A4, SLC48A1, SLC4A7, SLC52A3, SLC5A6, SLC60A1, SLC60A2, SLC66A1, SLC6A1, SLC6A15, SLC7A11, SLC7A6, SLCO1A2, SLCO5A1, SLF2, SLK, SLMAP, SLX1A, SLX1B, SMAD6, SMAP1, SMAP2, SMARCA1, SMARCAD1, SMARCC1,
SMARCD1, SMC1A, SMCR8, SMG1, SMIM12, SMIM13, SMIM3, SMIM8, SMOC1, SMUG1, SMYD4, SNAP23, SNRNP200, SNX1, SNX10, SNX11, SNX16, SNX25, SNX27, SNX30, SNX5, SOAT1, SOBP, SOCS1, SOCS4,
SOCS6, SOCS7, SORBS1, SORT1, SOWAHA, SOWAHC, SOX13, SP1, SPATA13, SPATA2, SPCS3, SPIN1, SPINDOC, SPON2, SPOPL, SPPL2B, SPRED2, SPRING1, SPRYD4, SPRYD7, SPTBN1, SPTSSB, SRCAP, SRD5A1, SRD5A3,
SREBF2, SREK1, SREK1IP1, SRGN, SRL, SRP68, SRXN1, SSH1, SSX2IP, ST13, ST3GAL1, ST3GAL4, ST7, STARD13, STARD3NL, STARD4, STAT2, STAT3, STAU1, STEAP2, STEAP3, STIMATE, STING1, STK24, STK26,
STK4, STK40, STOX2, STRBP, STX16-NPEPL1, STX17, STX3, STX6, STYX, SUB1, SUCLG2, SUCO, SUDS3, SUGT1, SULF2, SUOX, SUPT4H1, SUPT5H, SURF4, SUSD6, SUV39H1, SUV39H2, SYNCRIP, SYNJ1, SYNJ2BP,
SYNPO2L, SYT1, SYT7, SZRD1, TAB2, TAB3, TADA1, TADA2B, TAF5, TAF9B, TAOK1, TARBP2, TBC1D12, TBC1D13, TBC1D9B, TBKBP1, TBX5, TCEAL4, TCEAL8, TCF4, TDP1, TECPR2, TENT2, TET2, TET3,
TEX261, TFAP2A, TFRC, TGFBR1, TGFBR2, TGFBR3, TGM2, TGOLN2, THBS1, THEM4, THEM6, THRA, TIA1, TIMM17B, TIRAP, TK1, TK2, TLCD3A, TLN1, TLNRD1, TLR4, TM7SF2, TM9SF3, TMA16, TMC7,
TMCO6, TMED10, TMED4, TMED5, TMEM121B, TMEM135, TMEM138, TMEM143, TMEM165, TMEM167A, TMEM167B, TMEM255A, TMEM256-PLSCR3, TMEM41A, TMEM41B, TMEM52B, TMEM65, TMOD2, TMPO, TMPPE, TMPRSS2, TMTC3, TMX3, TNFAIP3, TNFRSF1B,
TNFSF10, TNFSF9, TNKS, TNRC6A, TNRC6B, TOB2, TOLLIP, TOM1L2, TOMM20, TOP2A, TOPBP1, TOR1AIP2, TP53, TP53I11, TP53INP1, TP53INP2, TPP1, TRABD, TRAF6, TRAM2, TRANK1, TRAPPC1, TRAPPC10, TRIB1, TRIB2,
TRIM13, TRIM2, TRIM32, TRIM33, TRIM37, TRIM41, TRIM5, TRIM65, TRIM71, TRIM9, TRPM4, TRRAP, TRUB1, TSC1, TSC22D2, TSC22D3, TSPAN18, TSPAN3, TST, TTC17, TTL, TTLL11, TTLL4, TTLL5, TTYH3,
TUBB4A, TUBGCP3, TULP4, TUSC2, TWSG1, TXLNA, TXLNG, UBE2B, UBE2D3, UBE2G2, UBE2O, UBE2R2, UBE4B, UBFD1, UBOX5, UBR3, UBR4, UBTD2, UBXN2B, UBXN8, UFL1, UFM1, UGCG, UGGT1, UHRF1,
ULK2, ULK3, UNC5A, UQCC2, USO1, USP10, USP12, USP21, USP24, USP38, USP44, USP47, USP9X, UST, UTP25, UTRN, UTY, VAMP3, VAPA, VASH2, VAV2, VAV3, VCF1, VCL, VEZT,
VGLL3, VOPP1, VPS13B, VPS25, VPS26A, VPS33A, VPS37B, VSIG10, WAPL, WASHC4, WASL, WBP1, WBP2, WDFY3, WDR37, WDR41, WDR47, WDR48, WDR55, WDR6, WDR73, WFS1, WIPF2, WIPI1, WIPI2,
WNT2B, WNT9A, XIAP, XK, XKR7, XKR8, XPNPEP1, XPO6, XPOT, XRN1, XYLT2, YAF2, YAP1, YEATS2, YIPF3, YOD1, YTHDF3, YWHAE, YY1, ZBTB10, ZBTB16, ZBTB24, ZBTB26, ZBTB34, ZBTB37,
ZBTB39, ZBTB5, ZC3H6, ZC3HAV1, ZCCHC10, ZCCHC24, ZCCHC3, ZCCHC9, ZDHHC16, ZDHHC23, ZDHHC9, ZFHX2, ZFHX4, ZFP36, ZFP36L1, ZFP37, ZFYVE16, ZFYVE26, ZKSCAN8, ZMYM2, ZMYND11, ZNF10, ZNF155, ZNF17, ZNF197,
ZNF200, ZNF202, ZNF24, ZNF254, ZNF257, ZNF264, ZNF275, ZNF276, ZNF28, ZNF280B, ZNF318, ZNF341, ZNF343, ZNF354B, ZNF451, ZNF462, ZNF473, ZNF507, ZNF512B, ZNF516, ZNF518A, ZNF526, ZNF543, ZNF566, ZNF585A,
ZNF587, ZNF609, ZNF618, ZNF620, ZNF623, ZNF641, ZNF644, ZNF652, ZNF655, ZNF689, ZNF697, ZNF70, ZNF704, ZNF710, ZNF740, ZNF792, ZNF823, ZNF862, ZNF91, ZNRF3, ZSCAN25, ZSCAN9, ZSWIM4, ZSWIM6, ZYG11B
